Organism: Homo sapiens
Source: Enrichr library Rummagene transcription factors
Set type: gene sets mined from supplementary tables of open-access papers
Resource: https://rummagene.com/

Genes (41):
ADCY3 ADI1 ADRA2C AP1B1 ASPH ATP1B4 ATRNL1 BTAF1 CACNA2D2 CCDC24 CCKAR COL4A3 CTXN1 EMD ETFB FBLN1 GJB1 GSTA1 GSTA2 GSTA3 GSTA5 HLA-DQB1 HLA-DQB2 KLK5 LCP1
LMNA MRPL3 MS4A6A MS4A6E NEUROG1 NUDT2 PMS2 PSMA2 SEMA3G TIMM10B TMEM125 TPD52 TXNDC12 VPS53 WWP2 ZBTB14

Gene set: PMC3470785-NIHMS377161-supplement-3.pdf-106-HOXA4 HOXA4
Study: PMC3470785
